GO term: negative regulation of granulocyte macrophage colony-stimulating factor production
Species: Mus musculus
Database: Gene Ontology annotations
Description: Any process that stops, prevents, or reduces the frequency, rate, or extent of granulocyte macrophage colony-stimulating factor production.
Identifier: GO:0032685
Synonyms: down regulation of granulocyte macrophage colony-stimulating factor production; down-regulation of granulocyte macrophage colony-stimulating factor production; downregulation of granulocyte macrophage colony-stimulating factor production; negative regulation of GM-CSF production; negative regulation of granulocyte macrophage colony stimulating factor production
Parent terms: is a negative regulation of cytokine production; is a regulation of granulocyte macrophage colony-stimulating factor production; is a negative regulation of protein metabolic process
Regulates: negatively regulates granulocyte macrophage colony-stimulating factor production
Aspect: biological process
Evidence codes: ISO sequence orthology

Genes annotated directly (1):
- Cd84 (CD84 antigen): involved in, ISO
